Organism: Homo sapiens
Source: Harmonizome
Gene-disease associations curated from genetic association studies

## albuminuria; diabetes mellitus type ii; diabetes mellitus, type 2; insulin resistance
disease cluster belonging to disease group unknown (Genetic Association Database)
Genes: ICAM1

## congenital polycythemia.
disease cluster belonging to disease group other (Genetic Association Database)
Genes: VHL

## vascular function; vascular morphology
disease cluster belonging to disease group cardiovascular (Genetic Association Database)
Genes: TNFRSF11B

## atherothrombotic cerebral infarction.
disease cluster belonging to disease group other (Genetic Association Database)
Genes: F2

## li-fraumeni syndrome; neoplasm invasiveness
disease cluster belonging to disease group unknown (Genetic Association Database)
Genes: TP53

## albuminuria; hypertension
disease cluster belonging to disease group cardiovascular (Genetic Association Database)
Genes: ACE, ADD1, AGT, AGTR1, MYH9

## coronary heart disease; hypertension; myocardial infarction
disease cluster belonging to disease group cardiovascular (Genetic Association Database)
Genes: NOS3

## familial amyotrophic lateral sclerosis
Familial amyotrophic lateral sclerosis is a amyotrophic lateral sclerosis in which a family history of the disease exists. (Experimental Factor Ontology, EFO_0001356)
Genes: SOD1

## chronic ulcerative colitis; colitis, ulcerative; recurrence
disease cluster belonging to disease group immune (Genetic Association Database)
Genes: MLH1

## bone necrosis; osteonecrosis; severe acute respiratory syndrome
disease cluster belonging to disease group unknown (Genetic Association Database)
Genes: F2, F5

## alzheimer disease; alzheimer's disease; amyloidosis
disease cluster belonging to disease group neurological (Genetic Association Database)
Genes: APOE

## hypertension; metabolic syndrome x; obesity
disease cluster belonging to disease group metabolic (Genetic Association Database)
Genes: TCF7L2

## cell transformation, neoplastic; leukemia; myelofibrosis; primary myelofibrosis; splenomegaly
disease cluster belonging to disease group cancer (Genetic Association Database)
Genes: JAK2

## hepatitis c; recurrence
disease cluster belonging to disease group infection (Genetic Association Database)
Genes: ACE, IFNL3, IL10, IL6, TGFB1, TNF

## hearing disorders; hearing loss, high-frequency; hearing problem
disease cluster belonging to disease group unknown (Genetic Association Database)
Genes: GSTM1, GSTT1, NAT2

## cholesterol; diabetes, type 2; hypertension; nephropathy, diabetic; albuminuria
disease cluster belonging to disease group metabolic (Genetic Association Database)
Genes: SOD2

## asthma; lipids; memory impairment
disease cluster belonging to disease group immune (Genetic Association Database)
Genes: ACE, ADRB2, CETP, HTR2A

## bone necrosis; jaw diseases; neuralgia; osteonecrosis
disease cluster belonging to disease group unknown (Genetic Association Database)
Genes: NOS3

## adenocarcinoma; adenocarcinoma, bronchiolo-alveolar; adenocarcinoma, mucinous; carcinoma, non-small-cell lung; lung neoplasms; neoplasm of lung
disease cluster belonging to disease group cancer (Genetic Association Database)
Genes: EGFR, KRAS

## malignant myeloid disorders
disease cluster belonging to disease group other (Genetic Association Database)
Genes: TP53

## vitamin b 6
disease cluster belonging to disease group metabolic (Genetic Association Database)
Genes: NBPF3

## sex steroid hormone-binding globulin
disease cluster belonging to disease group unknown (Genetic Association Database)
Genes: SHBG

## cachexia; esophageal neoplasms; stomach neoplasms
disease cluster belonging to disease group cancer (Genetic Association Database)
Genes: IL10, IL1B, IL6, LTA, TNF

## paget disease of bone
A bone formation disease that has_material_basis_in hyperactive osteoclast which results_in abnormal osteoblast bone formation located_in skull, located_in pelvis, located_in vertebral column, located_in set of limbs. (Human Disease Ontology, DOID_5408)
Genes: IL1B

## raeder-harbitz syndrome; takayasu arteritis; tuberculosis; tuberculosis, pulmonary
disease cluster belonging to disease group unknown (Genetic Association Database)
Genes: HLA-B

## b- and t-cell non-hodgkin's lymphomas
disease cluster belonging to disease group cancer (Genetic Association Database)
Genes: IGH

## skin cancer; squamous cell carcinoma; carcinoma, basal cell
disease cluster belonging to disease group cancer (Genetic Association Database)
Genes: MC1R

## mesenteric vascular occlusion; thrombophilia; venous thrombosis
disease cluster belonging to disease group cardiovascular (Genetic Association Database)
Genes: F2, F5, MTHFR

## physiological sexual disorders; sexual dysfunction, physiological
disease cluster belonging to disease group unknown (Genetic Association Database)
Genes: HTR2C, SLC6A3

## sars (severe acute respiratory syndrome)
disease cluster belonging to disease group infection (Genetic Association Database)
Genes: FCGR2A, MBL2, MX1


Collection: GAD Gene-Disease Associations
